GO term: phosphatidylinositol-4,5-bisphosphate 4-phosphatase activity
Species: Caenorhabditis elegans
Database: Gene Ontology annotations
Description: Catalysis of the reaction: 1-phosphatidyl-1D-myo-inositol 4,5-bisphosphate + H2O = 1-phosphatidyl-1D-myo-inositol 3-phosphate + phosphate.
Identifier: GO:0034597
Synonyms: 1-phosphatidyl-1D-myo-inositol-4,5-bisphosphate 4-phosphohydrolase activity; phosphatidyl-myo-inositol-4,5-bisphosphate 4-phosphohydrolase activity
Parent terms: is a phosphatidylinositol phosphate 4-phosphatase activity; is a phosphatidylinositol-4,5-bisphosphate phosphatase activity
Aspect: molecular function
Evidence codes: IBA biological aspect of ancestor; IEA electronic annotation

Genes annotated directly (2):
- bus-6 (Phosphatidylinositol-4,5-bisphosphate 4-phosphatase): enables, IEA; IBA
- pipp-4P (Phosphatidylinositol-4,5-bisphosphate 4-phosphatase): enables, IEA
